microRNA set: nucleoside triphosphate catabolic process (GO:0009143)
Species: Homo sapiens
Database: miEAA, GO Annotations indirect mature

microRNAs (105):
hsa-miR-3064-3p, hsa-miR-6716-3p, hsa-miR-3136-3p, hsa-miR-378i, hsa-miR-6502-3p, hsa-miR-422a, hsa-miR-6893-3p, hsa-miR-4715-3p, hsa-miR-4685-5p, hsa-miR-3156-5p, hsa-miR-6807-5p, hsa-miR-7155-3p, hsa-miR-4758-3p, hsa-miR-4738-3p, hsa-miR-573, hsa-miR-6849-3p, hsa-miR-6862-3p, hsa-miR-8081, hsa-miR-5580-5p, hsa-miR-4638-3p, hsa-miR-6840-5p, hsa-miR-519b-3p, hsa-miR-6869-5p, hsa-miR-376a-5p, hsa-miR-5699-5p,
hsa-miR-4775, hsa-miR-6852-5p, hsa-miR-7703, hsa-miR-34a-5p, hsa-miR-3938, hsa-miR-6784-3p, hsa-miR-370-3p, hsa-miR-221-5p, hsa-miR-378c, hsa-miR-6512-3p, hsa-miR-298, hsa-miR-378b, hsa-miR-3616-5p, hsa-miR-106b-5p, hsa-miR-4293, hsa-miR-3692-5p, hsa-miR-378a-3p, hsa-miR-6835-5p, hsa-miR-664a-5p, hsa-miR-3918, hsa-miR-4794, hsa-miR-1226-3p, hsa-miR-4729, hsa-miR-3135b, hsa-miR-4793-5p,
hsa-miR-378e, hsa-miR-7161-3p, hsa-miR-5696, hsa-miR-8073, hsa-miR-500b-3p, hsa-miR-3974, hsa-miR-6803-5p, hsa-miR-1-3p, hsa-miR-4768-3p, hsa-miR-1915-3p, hsa-miR-6752-5p, hsa-miR-6741-5p, hsa-miR-6764-5p, hsa-miR-194-3p, hsa-miR-149-5p, hsa-miR-519c-3p, hsa-miR-3679-3p, hsa-miR-93-5p, hsa-miR-3189-5p, hsa-miR-342-5p, hsa-miR-4709-5p, hsa-miR-335-5p, hsa-miR-637, hsa-miR-1324, hsa-miR-4433a-3p,
hsa-miR-378d, hsa-miR-26b-5p, hsa-miR-136-5p, hsa-miR-661, hsa-miR-17-5p, hsa-miR-4795-5p, hsa-miR-6842-5p, hsa-miR-6720-5p, hsa-miR-513b-3p, hsa-miR-6751-5p, hsa-miR-433-5p, hsa-miR-4683, hsa-miR-1287-5p, hsa-miR-378f, hsa-miR-6888-5p, hsa-miR-6837-5p, hsa-miR-124-3p, hsa-miR-616-3p, hsa-let-7b-5p, hsa-miR-7110-5p, hsa-miR-4664-5p, hsa-miR-766-3p, hsa-miR-4252, hsa-miR-519a-3p, hsa-miR-6748-5p,
hsa-miR-4793-3p, hsa-miR-4786-5p, hsa-miR-508-5p, hsa-miR-615-3p, hsa-miR-378h
